GO term: laminin-423 trimer
Species: Canis lupus familiaris
Database: Gene Ontology annotations
Description: A laminin complex composed of alpha4, beta2 and gamma3 polypeptide chains.
Identifier: GO:1990338
Synonyms: laminin-14 complex; laminin-423
Parent terms: is a laminin trimer
Aspect: cellular component
Evidence codes: IEA electronic annotation

Genes annotated directly (1):
- LAMC3 (laminin subunit gamma 3): part of, IEA
